Organism: Homo sapiens
Source: Harmonizome dataset Pathway Commons Protein-Protein Interactions
Set type: interacting protein
Association: protein-protein associations from low-throughput or high-throughput protein-protein interaction data
Measurement: association by data aggregation

Genes (18):
- A2M (alpha-2-macroglobulin)
- APOE (apolipoprotein E)
- COPS5 (COP9 signalosome subunit 5)
- FYN (FYN proto-oncogene, Src family tyrosine kinase)
- GAS6 (growth arrest specific 6)
- HDLBP (high density lipoprotein binding protein)
- HSP90AA1 (heat shock protein 90 alpha family class A member 1)
- HSP90AB1 (heat shock protein 90 alpha family class B member 1)
- IKBKG (inhibitor of nuclear factor kappa B kinase regulatory subunit gamma)
- KRTAP5-9 (keratin associated protein 5-9)
- LNX1 (ligand of numb-protein X 1)
- PIK3R1 (phosphoinositide-3-kinase regulatory subunit 1)
- PKM (pyruvate kinase M1/2)
- PROS1 (protein S)
- SRC (SRC proto-oncogene, non-receptor tyrosine kinase)
- TNIP1 (TNFAIP3 interacting protein 1)
- UBC (ubiquitin C)
- YES1 (YES proto-oncogene 1, Src family tyrosine kinase)

Gene set: TYRO3
TYRO3 protein tyrosine kinase. The gene is part of a 3-member transmembrane receptor kinase receptor family with a processed pseudogene distal on chromosome 15. The encoded protein is activated by the products of the growth arrest-specific gene 6 and protein S genes and is involved in controlling cell survival and proliferation, spermatogenesis, immunoregulation and phagocytosis. The encoded protein has also been identified as a cell entry factor for Ebola and Marburg viruses. [provided by RefSeq, May 2010] (NCBI Entrez Gene Database, 7301)
Link: http://www.ncbi.nlm.nih.gov/gene/7301
